Organism: Rattus norvegicus
Source: Gene Ontology annotations
Aspect: biological process
Evidence codes: IBA biological aspect of ancestor; IDA direct assay; IEA electronic annotation; ISO sequence orthology; ISS sequence or structural similarity

Genes annotated directly (11):
- Asic1 (acid sensing ion channel subunit 1): involved in, ISS; IEA; ISO
- Gja1 (gap junction protein, alpha 1): involved in, ISO
- Gna11 (G protein subunit alpha 11): acts upstream of or within, ISO
- Gpld1 (glycosylphosphatidylinositol specific phospholipase D1): involved in, ISS; ISO
- Gpr68 (G protein-coupled receptor 68): acts upstream of or within, ISO | involved in, IBA
- Hvcn1 (hydrogen voltage-gated channel 1): involved in, ISO
- Hyal1 (hyaluronidase 1): involved in, ISS; ISO
- Kcnk18 (potassium two pore domain channel subfamily K member 18): involved in, IEA; ISO
- Mcoln1 (mucolipin TRP cation channel 1): involved in, ISO
- Pcmt1 (protein-L-isoaspartate (D-aspartate) O-methyltransferase 1): involved in, IDA PMID:1886138
- Pkd2l1 (polycystin 2 like 1, transient receptor potential cation channel): involved in, IEA; ISO

Further genes annotated to more specific terms (23):
- Insrr (insulin receptor-related receptor)
- Gpr4 (G protein-coupled receptor 4)
- Enpp1 (ectonucleotide pyrophosphatase/phosphodiesterase 1)
- Gpr65 (G-protein coupled receptor 65)
- Slc9a1 (solute carrier family 9 member A1)
- Kcnk9 (potassium two pore domain channel subfamily K member 9)
- Scnn1g (sodium channel epithelial 1 subunit gamma)
- Kcnk4 (potassium two pore domain channel subfamily K member 4)
- Kcnk1 (potassium two pore domain channel subfamily K member 1)
- Rab11fip5 (RAB11 family interacting protein 5)
- Icmt (isoprenylcysteine carboxyl methyltransferase)
- Kcne1 (potassium voltage-gated channel subfamily E regulatory subunit 1)
- Trpv1 (transient receptor potential cation channel, subfamily V, member 1)
- Rab11b (RAB11B, member RAS oncogene family)
- Gnaq (G protein subunit alpha q)
- Scnn1b (sodium channel epithelial 1 subunit beta)
- Kcnk3 (potassium two pore domain channel subfamily K member 3)
- Scnn1a (sodium channel epithelial 1 subunit alpha)
- Chp1 (calcineurin-like EF-hand protein 1)
- Pkd1l3 (polycystin 1 like 3, transient receptor potential channel interacting)
- Gh1 (growth hormone 1)
- Asic2 (acid sensing ion channel subunit 2)
- Gnas (GNAS complex locus)

GO term: cellular response to pH
Any process that results in a change in state or activity of a cell (in terms of movement, secretion, enzyme production, gene expression, etc.) as a result of a pH stimulus. pH is a measure of the acidity or basicity of an aqueous solution.
Identifier: GO:0071467
Parent terms: is a response to pH; is a cellular response to abiotic stimulus
Child terms with annotated genes: cellular response to acidic pH (22); cellular response to alkaline pH (4)
